Organism: Mus musculus
Source: miEAA, miRWalk GO mature

microRNAs (8):
mmu-let-7b-5p mmu-miR-136-5p mmu-miR-17-5p mmu-miR-181a-5p mmu-miR-19b-3p mmu-miR-26a-5p mmu-miR-301b-3p mmu-miR-340-5p

microRNA set: GO0070536 protein k63 linked deubiquitination
